RNA Polymerase III Transcription Initiation From Type 3 Promoter
Homo sapiens, miEAA, miRPathDB Reactome mature

microRNAs (6):
hsa-miR-4678, hsa-miR-1915-5p, hsa-miR-200c-5p, hsa-miR-3157-3p, hsa-miR-6841-3p, hsa-miR-550a-3p
